# SPEM1

Organism: Homo sapiens
Source: miEAA, miRTarBase mature

microRNAs (45):
hsa-miR-550b-2-5p, hsa-miR-1910-3p, hsa-miR-7107-5p, hsa-miR-5589-5p, hsa-miR-324-3p, hsa-miR-6883-5p, hsa-miR-1234-3p, hsa-miR-6511a-5p, hsa-miR-6780a-5p, hsa-miR-6499-3p, hsa-miR-3612, hsa-miR-30b-3p, hsa-miR-3689c, hsa-miR-4698, hsa-miR-6779-5p, hsa-miR-4731-5p, hsa-miR-4728-5p, hsa-miR-6785-5p, hsa-miR-455-3p, hsa-miR-18a-3p, hsa-miR-1227-3p, hsa-miR-377-5p, hsa-miR-149-3p, hsa-miR-3689a-3p, hsa-miR-4707-3p,
hsa-miR-3192-5p, hsa-miR-6516-5p, hsa-miR-186-3p, hsa-miR-6799-5p, hsa-miR-1913, hsa-miR-650, hsa-miR-6778-3p, hsa-miR-7851-3p, hsa-miR-6506-5p, hsa-miR-7106-5p, hsa-miR-490-3p, hsa-miR-1273h-5p, hsa-miR-6086, hsa-miR-3689b-3p, hsa-miR-150-5p, hsa-miR-2467-3p, hsa-miR-4257, hsa-miR-6807-5p, hsa-miR-619-5p, hsa-miR-1827
